microRNA set: neuron to neuron synapse (GO:0098984)
Species: Mus musculus
Database: miEAA, GO Annotations indirect mature

microRNAs (30):
mmu-miR-203-3p mmu-miR-297a-5p mmu-miR-204-5p mmu-miR-297c-5p mmu-miR-297b-5p mmu-miR-30e-5p mmu-miR-129-5p mmu-miR-541-5p mmu-miR-509-5p mmu-miR-3473c mmu-miR-376c-3p mmu-miR-136-5p mmu-miR-211-5p mmu-miR-592-5p mmu-miR-3064-3p mmu-miR-343 mmu-miR-466l-3p mmu-miR-742-3p mmu-miR-1903 mmu-miR-880-3p mmu-miR-340-5p mmu-miR-7b-5p mmu-miR-693-5p mmu-miR-758-3p mmu-miR-3065-5p
mmu-miR-1931 mmu-miR-222-3p mmu-miR-669n mmu-miR-1928 mmu-miR-221-3p
